Organism: Rattus norvegicus
Source: Rat Genome Database disease ontology annotations
Evidence codes: IDA direct assay; IEP expression pattern; IMP mutant phenotype; ISO sequence orthology

Genes annotated directly (73):
- Gfpt1 (glutamine fructose-6-phosphate transaminase 1): IEP PMID:16555472
- Foxa2 (forkhead box A2): ISO PMID:11445544
- Npy5r (neuropeptide Y receptor Y5): IDA PMID:15187000
- Nos3 (nitric oxide synthase 3): ISO from CTD PMID:19008412
- Neil1 (nei-like DNA glycosylase 1): ISO from CTD PMID:16446448
- Agtr1a (angiotensin II receptor, type 1a): IEP PMID:16565309
- Lepr (leptin receptor): IMP PMID:26537785; ISO from CTD PMID:15093691
- Fbn1 (fibrillin 1): ISO from CTD PMID:20836762
- Hnf4a (hepatocyte nuclear factor 4, alpha): ISO from ClinVar PMID:16917892; ISO PMID:17407387
- Mc4r (melanocortin 4 receptor): ISO from CTD PMID:23251400
- Cd163 (CD163 molecule): ISO from CTD PMID:29035695
- Mrc1 (mannose receptor, C type 1): ISO from CTD PMID:29035695
- Il6 (interleukin 6): ISO PMID:19375766
- Irs1 (insulin receptor substrate 1): ISO from CTD PMID:19734900
- Lipc (lipase C, hepatic type): IDA PMID:7047662; ISO PMID:11095452; ISO PMID:1592086
- Fanca (FA complementation group A): ISO from CTD PMID:22482891
- Prkcd (protein kinase C, delta): IEP PMID:8826977
- Ddc (dopa decarboxylase): ISO PMID:16403819
- Adipor2 (adiponectin receptor 2): IEP PMID:16326833
- Abcc8 (ATP binding cassette subfamily C member 8): ISO from ClinVar PMID:10194514; ISO from ClinVar PMID:10202168; ISO PMID:16416420; 2 more | susceptibility, ISO PMID:12199344
- Kcnj11 (potassium inwardly-rectifying channel, subfamily J, member 11): ISO from ClinVar PMID:11318841; ISO PMID:15998776; ISO PMID:16416420; 1 more
- Ins2 (insulin 2): ISO from CTD PMID:2991050; ISO PMID:9667398
- Lepr<em4Lizh>: IMP PMID:26537785
- Prkcq (protein kinase C, theta): IEP PMID:8826977
- Adm (adrenomedullin): ISO PMID:15789277
- Tnf (tumor necrosis factor): ISO from CTD PMID:29035695
- Rbp4 (retinol binding protein 4): onset, ISO PMID:25233041
- Glud1 (glutamate dehydrogenase 1): ISO PMID:10636977; ISO PMID:20670938; ISO from ClinVar PMID:25741868; 1 more
- Parl (presenilin associated, rhomboid-like): ISO PMID:15729572
- Txnip (thioredoxin interacting protein): susceptibility, ISO PMID:15047687
- Adra1b (adrenoceptor alpha 1B): ISO PMID:14581480 | susceptibility, ISO PMID:14581480
- Gpx1 (glutathione peroxidase 1): ISO from CTD PMID:15184668
- Slc27a1 (solute carrier family 27 member 1): IEP PMID:15281014
- Mttp (microsomal triglyceride transfer protein): susceptibility, ISO PMID:11849654
- Lep (leptin): IMP PMID:22948215; ISO from CTD PMID:9826672
- Adrb3 (adrenoceptor beta 3): ISO PMID:11014217
- Brd2 (bromodomain containing 2): ISO PMID:19883376
- Adipor1 (adiponectin receptor 1): IEP PMID:16326833
- Gip (gastric inhibitory polypeptide): IEP PMID:8059006
- Gcg (glucagon): ISO from CTD PMID:3019152
- Scd (stearoyl-CoA desaturase): IEP PMID:16284748
- Itgam (integrin subunit alpha M): ISO from CTD PMID:29035695
- Pten (phosphatase and tensin homolog): IEP PMID:18421022
- Ptprf (protein tyrosine phosphatase, receptor type, F): ISO PMID:11309481
- Lta (lymphotoxin alpha): ISO PMID:9726033
- Mgrn1 (mahogunin ring finger 1): ISO PMID:16638826
- Hmox1 (heme oxygenase 1): ISO from CTD PMID:19171794
- Adipoq (adiponectin, C1Q and collagen domain containing): IEP PMID:16414018
- Insr (insulin receptor): ISO from CTD PMID:10949030; ISO PMID:10949030; ISO PMID:21549686; 1 more
- Rps6kb1 (ribosomal protein S6 kinase B1): IEP PMID:15692808
- Cdkn1c (cyclin-dependent kinase inhibitor 1C): ISO PMID:11723059
- Pklr (pyruvate kinase L/R): ISO PMID:14766002
- Ucp2 (uncoupling protein 2): ISO from ClinVar PMID:25741868
- Adcyap1 (adenylate cyclase activating polypeptide 1): ISO PMID:14742740
- Hp (haptoglobin): ISO PMID:17598972
- Col3a1 (collagen type III alpha 1 chain): ISO from CTD PMID:20836762
- Nsd1 (nuclear receptor binding SET domain protein 1): ISO from ClinVar
- Ptpn1 (protein tyrosine phosphatase, non-receptor type 1): IEP PMID:19011046; ISO from CTD PMID:28899902
- Cd40 (CD40 molecule): ISO from CTD PMID:29035695
- Lep<em1Sage>: IMP PMID:22948215
- Asxl2 (ASXL transcriptional regulator 2): ISO from ClinVar PMID:27693232
- Ireb2 (iron responsive element binding protein 2): IEP PMID:25385842
- Cd68 (Cd68 molecule): ISO from CTD PMID:29035695
- Hmbs (hydroxymethylbilane synthase): ISO from ClinVar PMID:11013452
- Pfkfb1 (6-phosphofructo-2-kinase/fructose-2,6-biphosphatase 1): IEP PMID:9705027
- Pik3ca (phosphatidylinositol-4,5-bisphosphate 3-kinase, catalytic subunit alpha): ISO from ClinVar PMID:22209294
- Ccl2 (C-C motif chemokine ligand 2): IEP PMID:17180354; ISO from CTD PMID:29035695
- Bbs1 (Bardet-Biedl syndrome 1): ISO PMID:33722691
- Fancc (FA complementation group C): ISO from CTD PMID:22482891
- Gck (glucokinase): ISO from ClinVar PMID:19884385; ISO PMID:9435328
- Tsc22d3 (TSC22 domain family, member 3): ISO from CTD PMID:22556341
- Nars1 (asparaginyl-tRNA synthetase 1): ISO from ClinVar
- Agt (angiotensinogen): ISO PMID:16713443

Shown not to apply (1):
- Parl : no association, ISO PMID:19185381

Further genes annotated to more specific terms (299):
Bdnf, G6pd, Esr1, Slc2a1, As3mt, Hsd11b1, Pde9a, Pcsk9, Tbc1d4, Acat2, Pla2g6, Alox15, Apom, Nr1h4, Mc4r<m1Hubr>, Alms1, Gpx3, Foxo1, Ngf, Cck, Lepr<fa>, Serpine1, Reg1a, Mlxipl, Bdkrb1,
Nos2, Shc1, Mif, Snapc4, Lrp6, Zc3h10, Igfbp7, Socs1, Bscl2<m1Kyo>, Cyba, Fgf19, Igf2, Tfap2b, Plat, Hmgcr, Inppl1, Sox6, Mfn2, Bad, Vwf, Ankrd26, Hspd1, Rela, Prl, Ephx2,
Gucy2c, Casp1, Prkci, Pla2g4a, Mtmr9, Drd1, Acadvl, Ghrl, Ggt1, Nfe2l2, Mir122, G6pc1, Serpina1, Pdx1, Xbp1, Lep<m1Kyo>, Hadh, Cavin1, Ahsg, Ciita, Rb1, Nampt, Acsl1, Fabp2, Ucp3,
Nlrp3, Nus1, Prdx3, Ptk2b, Ptgds, Lpl, Egfr, Pyy, Idh2, Hnf1a, Nr4a1, Tsc1, Chek2, Sirt3, Vcam1, Ikbkb, Arg1, Fabp3, Aldoa, Dgat1, Nnmt, Nr1i3, Slc2a9, Dio2, Bglap,
Vdr, Cyp7a1, Ace, Atp12a, Gh1, Lrpap1, Icam1, Prkaa1, Ar, Atp2a2, Lipe, Igf2bp2, Apoa2, Adrb2, Thbd, Dgat2, Klf11, Casp8, Ppargc1b, Cyp11b3, Cd40lg, Hdac3, Ctf1, Si, Nppb,
Cyp11b2, Igfbp3, Slc27a4, Sorbs1, Agtr2, Ptgis, Ccl5, Arid1b, Pltp, Il7, Ppara, Hbb-b1, Bcl2, Plin2, Fgf21, Htr2a, Sim1, Gckr, Plekhs1, Metrnl, Cd36, Gys1, Apoc1, Acaca, Cpe,
Ppard, Abca1, Igfbp2, Retn, Sod2, Ppp1r3a, Nr1h3, Aldh2, Coq2, Apoa1, Srebf1, Cpb2, Sirt4, Lta4h, Mir125a, Lbp, Hmga1, Cblb, Bche, Il1b, Selenop, Il6r, Acp1, C3, Lmna,
Klk1, Cst3, Kcnt2, Esr2, Irs2, Syn1, Hamp, Gnas, Gsta4, Pmch, Crp, Gpam, Fas, Pck1, Tnfrsf11b, Ech1, Atp1a2, Serpinf1, Mlycd, Apoc3, Ldlr, Slc2a4, Plac8, Ppargc1a, Fto,
Casp3, Igfbp6, Cers1, Il18, Prkcb, Prkcz, Apln, Hgf, Gnb3, Gstm1, Grk2, C1r, Nr4a3, Prmt7, Itgav, Cfb, Pla2g7, Mapk3, Gsn, Fadd, Fxn, Gch1, Apob, Prkaa2, Dyrk1b,
Fabp4, Klf14, Map2k2, Fasn, Ddr1, Ucp1, Srebf2, Lipg, Tp53inp1, Stk11, Alpl, Srebf1_v2, Htr2c, Tlr2, Cav1, Tcf7l2, Shbg, Igfals, Sts, Socs3, F3, Acacb, Scg3, Nr1i2, Cntf,
Foxc2, Prkar1a, Mettl14, Tf, Akp3, Soat2, Pparg, Klk1c12, Fis1, Cela2a, Pla2g1b, Apoa5, Cyp2r1, Enpp1, Ahr, Adora1, Nox1, Pon1, Rrad, Pold1, Sod3, Vegfa, Serpina12, Trib3, Gpr17,
Ins1, Bax, Slc2a3, Pik3r1, Selp, Sirt1, Prkd1, Bscl2, Kcnmb1, Lpin1, Atm, Kl, Cfb<em1Tja>, Ptgs2, Acsm3, Tnfrsf1a, Tgfb1, Mir155, Tlr4, Cnr1, Cat, Capn10, F7, Sqstm1

Disease: hyperinsulinism
A syndrome with excessively high INSULIN levels in the BLOOD. It may cause HYPOGLYCEMIA. Etiology of hyperinsulinism varies, including hypersecretion of a beta cell tumor (INSULINOMA); autoantibodies against insulin (INSULIN ANTIBODIES); defective insulin receptor (INSULIN RESISTANCE); or overuse of exogenous insulin or HYPOGLYCEMIC AGENTS.
Identifier: DOID:2018
Synonyms: Compensatory Hyperinsulinemia; Endogenous Hyperinsulinism; Exogenous Hyperinsulinism; Hyperinsulinemia
Parent terms: is a endocrine pancreas disease; is a syndrome; is a glucose metabolism disease
Child terms with annotated genes: Congenital Hyperinsulinism (8); Insulin Resistance (345)
